microRNA set: Psoriasis
Species: Homo sapiens
Database: miEAA, MNDR precursor

microRNAs (534):
hsa-mir-128-1, hsa-mir-504, hsa-mir-320d-1, hsa-mir-520h, hsa-mir-206, hsa-mir-409, hsa-mir-567, hsa-mir-622, hsa-mir-423, hsa-mir-1290, hsa-mir-181d, hsa-mir-34c, hsa-mir-654, hsa-mir-432, hsa-mir-411, hsa-mir-152, hsa-mir-483, hsa-mir-27a, hsa-mir-376c, hsa-mir-214, hsa-mir-140, hsa-mir-520d, hsa-let-7a-3, hsa-mir-378i, hsa-mir-369,
hsa-mir-627, hsa-mir-9-1, hsa-mir-500a, hsa-mir-610, hsa-mir-194-2, hsa-mir-302a, hsa-mir-193a, hsa-mir-502, hsa-mir-574, hsa-mir-331, hsa-mir-922, hsa-mir-550b-2, hsa-mir-378d-1, hsa-mir-591, hsa-mir-1297, hsa-mir-621, hsa-mir-324, hsa-mir-378c, hsa-mir-298, hsa-mir-365a, hsa-mir-142, hsa-let-7e, hsa-mir-372, hsa-mir-641, hsa-mir-708,
hsa-mir-9-2, hsa-mir-218-2, hsa-mir-1245b, hsa-mir-509-1, hsa-let-7g, hsa-mir-378b, hsa-mir-520g, hsa-mir-297, hsa-mir-523, hsa-mir-767, hsa-mir-133a-2, hsa-mir-450b, hsa-mir-103b-2, hsa-mir-149, hsa-mir-205, hsa-mir-202, hsa-mir-18a, hsa-mir-590, hsa-mir-758, hsa-mir-513a-1, hsa-mir-363, hsa-mir-3151, hsa-mir-501, hsa-mir-671, hsa-mir-454,
hsa-mir-490, hsa-mir-132, hsa-mir-611, hsa-mir-378h, hsa-mir-499a, hsa-mir-505, hsa-mir-647, hsa-mir-143, hsa-mir-548b, hsa-mir-1184-1, hsa-mir-452, hsa-mir-106b, hsa-mir-526b, hsa-mir-494, hsa-mir-155, hsa-mir-24-1, hsa-mir-378f, hsa-mir-23a, hsa-mir-1-1, hsa-mir-199a-1, hsa-mir-448, hsa-mir-208b, hsa-mir-668, hsa-mir-630, hsa-mir-642b,
hsa-mir-663a, hsa-mir-7-3, hsa-mir-103b-1, hsa-mir-300, hsa-mir-592, hsa-mir-450a-1, hsa-mir-27b, hsa-mir-195, hsa-mir-663b, hsa-mir-520f, hsa-mir-941-3, hsa-mir-128-2, hsa-mir-1260a, hsa-mir-941-1, hsa-mir-514a-2, hsa-mir-328, hsa-mir-544a, hsa-mir-374a, hsa-mir-1827, hsa-mir-933, hsa-mir-95, hsa-mir-516b-2, hsa-mir-373, hsa-mir-187, hsa-mir-329-2,
hsa-mir-194-1, hsa-mir-944, hsa-mir-153-1, hsa-mir-509-3, hsa-mir-320b-2, hsa-mir-198, hsa-mir-548a-2, hsa-mir-134, hsa-mir-330, hsa-mir-376b, hsa-mir-603, hsa-mir-516a-2, hsa-mir-96, hsa-mir-519a-1, hsa-mir-1302-4, hsa-mir-551a, hsa-mir-29b-1, hsa-mir-301a, hsa-mir-495, hsa-mir-1224, hsa-mir-190a, hsa-mir-151b, hsa-mir-29b-2, hsa-mir-338, hsa-mir-548a-3,
hsa-mir-383, hsa-mir-518a-1, hsa-let-7f-2, hsa-mir-320b-1, hsa-mir-744, hsa-mir-1302-7, hsa-mir-425, hsa-mir-612, hsa-mir-15b, hsa-mir-1301, hsa-mir-519e, hsa-mir-421, hsa-mir-602, hsa-mir-181b-2, hsa-mir-33b, hsa-let-7c, hsa-mir-15a, hsa-mir-1247, hsa-mir-519c, hsa-mir-181a-1, hsa-mir-3130-2, hsa-mir-637, hsa-mir-221, hsa-mir-19a, hsa-mir-3940,
hsa-mir-24-2, hsa-mir-367, hsa-let-7i, hsa-mir-320e, hsa-mir-216b, hsa-mir-1258, hsa-mir-1302-6, hsa-mir-614, hsa-mir-548c, hsa-mir-21, hsa-mir-449b, hsa-mir-583, hsa-mir-657, hsa-mir-29c, hsa-mir-1285-1, hsa-mir-147a, hsa-mir-148b, hsa-mir-1181, hsa-mir-550b-1, hsa-mir-184, hsa-mir-1246, hsa-mir-1322, hsa-mir-382, hsa-mir-137, hsa-mir-498,
hsa-mir-107, hsa-mir-1305, hsa-mir-200c, hsa-mir-449c, hsa-mir-25, hsa-mir-451b, hsa-mir-564, hsa-mir-422a, hsa-mir-520a, hsa-mir-337, hsa-mir-874, hsa-mir-638, hsa-mir-126, hsa-mir-181c, hsa-mir-655, hsa-mir-525, hsa-let-7f-1, hsa-mir-1231, hsa-mir-105-1, hsa-mir-124-3, hsa-mir-302f, hsa-mir-181a-2, hsa-mir-497, hsa-mir-521-1, hsa-mir-365b,
hsa-mir-302c, hsa-mir-320a, hsa-mir-2110, hsa-mir-605, hsa-mir-431, hsa-mir-552, hsa-mir-1233-2, hsa-mir-31, hsa-mir-30a, hsa-mir-150, hsa-mir-3130-1, hsa-mir-203a, hsa-mir-302e, hsa-mir-147b, hsa-mir-617, hsa-mir-507, hsa-mir-4306, hsa-mir-625, hsa-mir-557, hsa-mir-548a-1, hsa-mir-138-1, hsa-mir-542, hsa-mir-133a-1, hsa-mir-484, hsa-mir-659,
hsa-let-7a-1, hsa-mir-181b-1, hsa-mir-105-2, hsa-mir-1302-2, hsa-mir-661, hsa-mir-433, hsa-mir-30b, hsa-mir-378d-2, hsa-mir-514a-1, hsa-mir-378a, hsa-mir-139, hsa-mir-217, hsa-mir-3186, hsa-mir-190b, hsa-mir-196b, hsa-mir-517c, hsa-mir-16-1, hsa-mir-486-1, hsa-mir-92a-1, hsa-mir-148a, hsa-mir-429, hsa-mir-1302-5, hsa-mir-151a, hsa-mir-296, hsa-mir-26b,
hsa-mir-650, hsa-mir-628, hsa-mir-513c, hsa-mir-765, hsa-mir-199b, hsa-mir-9-3, hsa-mir-561, hsa-mir-197, hsa-mir-518a-2, hsa-mir-191, hsa-mir-208a, hsa-mir-376a-1, hsa-mir-135a-1, hsa-mir-1183, hsa-mir-124-2, hsa-mir-582, hsa-mir-935, hsa-mir-124-1, hsa-mir-218-1, hsa-mir-718, hsa-mir-570, hsa-mir-1245a, hsa-mir-508, hsa-mir-550a-1, hsa-mir-2355,
hsa-mir-513a-2, hsa-mir-1471, hsa-mir-345, hsa-mir-941-4, hsa-mir-199a-2, hsa-mir-129-2, hsa-mir-616, hsa-mir-544b, hsa-mir-938, hsa-mir-517a, hsa-mir-575, hsa-mir-1303, hsa-mir-522, hsa-mir-492, hsa-mir-518e, hsa-mir-596, hsa-mir-410, hsa-mir-513b, hsa-mir-711, hsa-mir-384, hsa-mir-584, hsa-mir-619, hsa-mir-648, hsa-mir-99a, hsa-mir-550a-3,
hsa-mir-1293, hsa-mir-196a-1, hsa-mir-19b-1, hsa-mir-200b, hsa-mir-103a-1, hsa-mir-301b, hsa-mir-302d, hsa-mir-598, hsa-mir-7-2, hsa-mir-3179-3, hsa-mir-589, hsa-mir-608, hsa-mir-642a, hsa-mir-23b, hsa-mir-325, hsa-let-7d, hsa-mir-1236, hsa-mir-662, hsa-mir-1286, hsa-mir-135a-2, hsa-mir-509-2, hsa-mir-489, hsa-mir-1302-1, hsa-mir-499b, hsa-mir-595,
hsa-mir-100, hsa-mir-129-1, hsa-mir-371a, hsa-mir-323a, hsa-mir-1234, hsa-mir-451a, hsa-mir-34b, hsa-mir-135b, hsa-mir-379, hsa-mir-1228, hsa-mir-125b-2, hsa-mir-675, hsa-mir-210, hsa-mir-571, hsa-mir-1249, hsa-let-7a-2, hsa-mir-449a, hsa-mir-640, hsa-mir-4257, hsa-mir-526a-2, hsa-mir-19b-2, hsa-mir-1915, hsa-mir-340, hsa-mir-633, hsa-mir-130a,
hsa-mir-1302-3, hsa-mir-146a, hsa-mir-503, hsa-mir-1229, hsa-mir-145, hsa-mir-153-2, hsa-mir-487a, hsa-mir-183, hsa-mir-98, hsa-mir-18b, hsa-mir-514a-3, hsa-mir-146b, hsa-mir-629, hsa-mir-942, hsa-mir-346, hsa-mir-323b, hsa-mir-130b, hsa-mir-302b, hsa-mir-548d-2, hsa-mir-506, hsa-mir-488, hsa-mir-103a-2, hsa-mir-424, hsa-mir-370, hsa-mir-222,
hsa-mir-34a, hsa-mir-138-2, hsa-mir-526a-1, hsa-mir-154, hsa-mir-32, hsa-mir-1323, hsa-mir-516b-1, hsa-mir-1266, hsa-mir-493, hsa-mir-532, hsa-mir-1273c, hsa-mir-658, hsa-mir-1972-1, hsa-mir-1909, hsa-mir-519b, hsa-mir-378e, hsa-mir-1179, hsa-mir-569, hsa-let-7b, hsa-mir-1299, hsa-mir-3163, hsa-mir-518c, hsa-mir-652, hsa-mir-599, hsa-mir-632,
hsa-mir-374b, hsa-mir-1207, hsa-mir-20b, hsa-mir-769, hsa-mir-1202, hsa-mir-28, hsa-mir-520e, hsa-mir-601, hsa-mir-16-2, hsa-mir-193b, hsa-mir-550a-2, hsa-mir-196a-2, hsa-mir-515-2, hsa-mir-519a-2, hsa-mir-377, hsa-mir-320d-2, hsa-mir-361, hsa-mir-30c-2, hsa-mir-362, hsa-mir-760, hsa-mir-766, hsa-mir-3179-1, hsa-mir-2861, hsa-mir-320c-2, hsa-mir-545,
hsa-mir-212, hsa-mir-3196, hsa-mir-1469, hsa-mir-873, hsa-mir-92a-2, hsa-mir-664a, hsa-mir-376a-2, hsa-mir-26a-1, hsa-mir-635, hsa-mir-92b, hsa-mir-455, hsa-mir-224, hsa-mir-10b, hsa-mir-491, hsa-mir-1285-2, hsa-mir-512-2, hsa-mir-125a, hsa-mir-511, hsa-mir-539, hsa-mir-518f, hsa-mir-204, hsa-mir-186, hsa-mir-527, hsa-mir-188, hsa-mir-1233-1,
hsa-mir-3179-2, hsa-mir-26a-2, hsa-mir-577, hsa-mir-572, hsa-mir-1271, hsa-mir-136, hsa-mir-33a, hsa-mir-339, hsa-mir-593, hsa-mir-101-1, hsa-mir-485, hsa-mir-320c-1, hsa-mir-519d, hsa-mir-30d, hsa-mir-211, hsa-mir-660, hsa-mir-512-1, hsa-mir-335, hsa-mir-329-1, hsa-mir-520c, hsa-mir-378g, hsa-mir-125b-1, hsa-mir-516a-1, hsa-mir-101-2, hsa-mir-515-1,
hsa-mir-29a, hsa-mir-510, hsa-mir-216a, hsa-mir-1227, hsa-mir-885, hsa-mir-520b, hsa-mir-1256, hsa-mir-624, hsa-mir-1180, hsa-mir-636, hsa-mir-144, hsa-mir-500b, hsa-mir-299, hsa-mir-7-1, hsa-mir-1296, hsa-mir-3148, hsa-mir-192, hsa-mir-548d-1, hsa-mir-450a-2, hsa-mir-127, hsa-mir-185, hsa-mir-93, hsa-mir-615, hsa-mir-521-2, hsa-mir-646,
hsa-mir-1-2, hsa-mir-1287, hsa-mir-182, hsa-mir-223, hsa-mir-600, hsa-mir-1302-8, hsa-mir-487b, hsa-mir-1275, hsa-mir-342
